Set: Gallbladder Carcinoma
Species: Homo sapiens
Database: Harmonizome dataset DisGeNET Gene-Disease Associations
Description: A gallbladder cancer that has_material_basis_in abnormally proliferating cells derives_from epithelial cells. (Human Disease Ontology, DOID_4948)
Link: https://www.disgenet.org/browser/0/1/0/C0235782
Set type: disease
Association: gene-disease associations curated from genetic association studies
Measurement: genetic association by data aggregation from genome-wide association and other genetic association studies

Genes (429):
ABCB1, ABCB6, ABCC1, ABCC2, ABCG8, ABI3BP, ACE2, ACTB, ADRA2A, ADRB3, AGT, AKT1, AKT1S1, AKT2, ALB, ALCAM, ALDH1A1, ANXA2, ANXA5, APC, APOB, APRT, ARHGAP24, ATP5F1B, AXIN2,
AXL, B2M, BAG1, BAP1, BBC3, BCL2, BCL6, BDNF, BEST1, BIRC2, BIRC3, BMI1, BRAF, BRD4, BSG, CA9, CALM1, CALM2, CALM3, CAMKMT, CARTPT, CASP8, CCK, CCKAR, CCL18,
CCL28, CCN2, CCNB1, CCND1, CCR5, CCR7, CD274, CD44, CDC25A, CDC6, CDK2, CDK6, CDKN1A, CDKN1C, CDKN2A, CDKN2D, CDO1, CDX2, CEACAM3, CEACAM5, CEACAM6, CEACAM7, CETP, CFLAR, CHD5,
CIB2, CIZ1, CLDN1, CLDN18, CLDN7, CLIC1, CLPTM1L, COMMD3-BMI1, COPS5, CPEB4, CR1, CREBRF, CROCC, CRP, CSF3, CTNNB1, CTSB, CTSL, CXCL12, CXCR4, CYP17A1, CYP1A1, CYP1B1, CYP39A1, CYP7A1,
CYP7B1, DCC, DCTN6, DEPP1, DKK2, DKK3, DLC1, DLL4, DMBT1, DNMT1, DPYD, DUSP1, E2F7, EGF, EGFR, EIF3D, EIF4E, EIF5A2, EIF6, ELAVL1, ELP5, EMP3, EPCAM, EPHB2, ERBB2,
ERBB3, ERCC2, ESR1, ESR2, EZH2, F9, FAS, FASLG, FEN1, FGF2, FGF3, FHIT, FKTN, FLNC, FOS, FOXL1, FOXM1, FOXP1, FSD1, FSD1L, GABPA, GALNT3, GATA6, GCNT2, GDF9,
GGT1, GGTLC3, GLI1, GNL3, GOPC, GOT1, GPC1, GPC3, GRK2, GSTM1, GSTM3, GSTP1, GSTT1, HDAC1, HDAC9, HDGF, HGF, HIF1A, HIPK3, HK2, HLA-A, HLA-B, HLA-C, HLTF, HMGA2,
HPGDS, HPSE, HSD17B7, HSP90AA1, HSPD1, HSPG2, HTATIP2, IDH1, IFI27, IGF2BP2, IGFBP2, IL10, IL11, IL23A, IL24, IL32, IL37, IL6, IL6R, IMMP2L, IRF7, ISYNA1, ITGA6, JAG1, JAK2,
KAT5, KDR, KEAP1, KLHL1, KPNA2, KRAS, KRIT1, KRR1, KRT19, LAPTM4B, LASP1, LATS2, LDHA, LEP, LEPR, LIFR, LMLN, LPP, MACC1, MAP2K4, MAPK1, MAPK3, MAPK8, MARCKSL1, MBD1,
MBD2, MCM2, MDM4, MFAP1, MGMT, MIF, MLH1, MMP19, MMP2, MMP9, MPG, MPZL1, MSH2, MSH3, MSMB, MST1, MT-CO2, MTDH, MTHFR, MUC1, MUC16, MUC2, MUC5B, MYBL2, MYC,
NAT2, NDRG1, NDRG2, NEDD4L, NEK7, NFE2L2, NLK, NME1, NONO, NOS2, NOX1, NRAS, NSUN2, NT5E, NTRK2, OGG1, OLFM4, PA2G4, PBRM1, PC, PCBP1, PCNA, PDCD1LG2, PDK1, PECAM1,
PGF, PGK1, PGR, PHB1, PHLPP1, PIK3CA, PIK3CB, PIK3CD, PIK3CG, PIM1, PIN1, PKLR, PKM, PLAC8, PLAT, PLCE1, PLEK2, PML, PMS2, POLG, POU5F1, PPIG, PPP1R10, PRKCE, PROM1,
PSAP, PSCA, PSG2, PSMD9, PTEN, PTGS2, RAC1, RALBP1, RASSF1, REG1A, RIPK1, RNASEL, RNF125, ROBO1, ROCK1, ROS1, RPL6, RRN3, S100A8, SCAMP1, SCO2, SDC1, SDC2, SEMA3B, SEMA6A,
SERPINA5, SERPINB5, SET, SFN, SFRP4, SGCB, SGSM3, SHBG, SHH, SKAP2, SKP2, SLC12A3, SLC12A9, SLC25A22, SMAD3, SMAD4, SMAD7, SMUG1, SNAI1, SNCG, SOCS1, SOD3, SPHK1, SPOCK1, SPPL3,
SREBF1, SSBP2, SST, ST8SIA4, STAT1, STAT3, STK11, STMN1, STOM, STOML2, STYK1, SULT2B1, SYCE1L, SYTL2, TAC1, TACR1, TACSTD2, TAGLN, TAT, TBC1D9, TCF12, TENM3, TENM4, TERT, TESC,
TFDP1, TGFB1, TGFBR2, TGM2, THBS1, TICAM2, TIMP1, TIMP2, TLR2, TLR4, TMED7, TMED7-TICAM2, TMPRSS13, TMPRSS4, TNF, TNFRSF6B, TNFSF10, TP53, TP53BP2, TP73, TPD52, TPT1, TPTE2, TRAF3, TRIM31,
TRO, TSC1, TUG1, TWNK, TXNDC12, TYMP, TYMS, UBE2N, UBR5, UCHL1, UCP2, UHRF1, UQCRFS1, VDR, VEGFA, VEGFC, VEGFD, VIM, VLDLR, WIF1, WLS, WWOX, XPC, XRCC1, YAP1,
ZBTB16, ZFX, ZMYND10, ZNRD2
